Organism: Homo sapiens
Source: Harmonizome dataset GO Biological Process Annotations 2015
Set type: biological process

Genes (7):
- ERCC1 (ERCC excision repair 1, endonuclease non-catalytic subunit)
- EXO5 (exonuclease 5)
- FAAP20 (FA core complex associated protein 20)
- FAN1 (FANCD2 and FANCI associated nuclease 1)
- POLN (DNA polymerase nu)
- RNF168 (ring finger protein 168)
- RNF8 (ring finger protein 8)

Gene list: interstrand cross-link repair
Removal of a DNA interstrand crosslink (a covalent attachment of DNA bases on opposite strands of the DNA) and restoration of the DNA. DNA interstrand crosslinks occur when both strands of duplex DNA are covalently tethered together (e.g. by an exogenous or endogenous agent), thus preventing the strand unwinding necessary for essential DNA functions such as transcription and replication. (Gene Ontology, GO_0036297)
Link: http://amigo.geneontology.org/amigo/term/GO:0036297
